Organism: Mus musculus
Source: Alliance of Genome Resources curated wild-type expression (part 2 of 3)
Aspect: anatomical structure
Further genes annotated only to more specific terms: 3689

Genes expressed here, continued:
- Tbr1: (TS28, knock-in reporter) PMID:24194600; (TS22, RNA in situ) PMID:10407135; 1 more
- Mthfd1: (TS28, knock-in reporter) PMID:24194600
- Pcgf1: (TS28, knock-in reporter) PMID:24194600
- Gdap1: (TS28, knock-in reporter) PMID:24194600
- Ndrg2: (TS21, RNA in situ) PMID:15618518
- Ipp (IAP promoted placental gene): (TS28, knock-in reporter) PMID:24194600
- Arid3a: (TS28, knock-in reporter) PMID:24194600; (TS21, RNA in situ) PMID:15618518
- Otud6b: (TS28, knock-in reporter) PMID:24194600
- Serf2: (TS28, knock-in reporter) PMID:24194600
- Nr2f2: (TS21, RNA in situ) PMID:15618518
- Cul5: (TS28, knock-in reporter) PMID:24194600
- Dram2: (TS28, knock-in reporter) PMID:24194600
- Usp14: (TS28, knock-in reporter) PMID:24194600
- Foxd3: (TS21, RNA in situ) PMID:15618518
- Slc17a6: (TS28, knock-in reporter) PMID:24194600
- Tmem161b (transmembrane protein 161B): (TS28, knock-in reporter) PMID:24194600
- Gap43 (growth associated protein 43): (TS21, immunohistochemistry) PMID:12106019; (TS21, RNA in situ) PMID:12106019
- Aldoa: (TS28, knock-in reporter) PMID:24194600
- Ncbp3: (TS28, knock-in reporter) PMID:24194600
- Lrrn3: (TS21, RNA in situ) PMID:14643680
- Dzank1 (double zinc ribbon and ankyrin repeat domains 1): (TS28, knock-in reporter) PMID:24194600
- Tnc: (TS21, immunohistochemistry) PMID:18570250
- Washc3: (TS28, knock-in reporter) PMID:24194600
- Rnft2: (TS28, knock-in reporter) PMID:24194600
- Frrs1l (ferric-chelate reductase 1 like): (TS28, knock-in reporter) PMID:24194600
- Rbm4b: (TS28, knock-in reporter) PMID:24194600
- Cnih2: (TS28, knock-in reporter) PMID:24194600
- Hnf1b: (TS21, RNA in situ) PMID:15618518
- Atf6b: (TS21, RNA in situ) PMID:15618518; (TS28, knock-in reporter) PMID:24194600
- Esrrg (estrogen-related receptor gamma): (TS21, RNA in situ) PMID:11025225
- Tent4a: (TS28, knock-in reporter) PMID:24194600
- Tpgs2: (TS28, knock-in reporter) PMID:24194600
- Snrnp200: (TS28, knock-in reporter) PMID:24194600
- Tsc22d3: (TS21, RNA in situ) PMID:15618518
- Cul4a (cullin 4A): (TS28, knock-in reporter) PMID:24194600
- Abca1: (TS28, knock-in reporter) PMID:24194600
- Mcrs1: (TS28, knock-in reporter) PMID:24194600
- Notch1: (TS28, knock-in reporter) PMID:24194600
- Bhlhe40: (TS21, RNA in situ) PMID:15618518; (TS28, knock-in reporter) PMID:24194600
- Usp2: (TS28, knock-in reporter) PMID:24194600
- Cox7c: (TS28, knock-in reporter) PMID:24194600
- Snx18: (TS28, knock-in reporter) PMID:24194600
- Yju2: (TS28, knock-in reporter) PMID:24194600
- Parp16: (TS28, knock-in reporter) PMID:24194600
- Nek11: (TS28, knock-in reporter) PMID:24194600
- Dnajc28 (DnaJ heat shock protein family (Hsp40) member C28): (TS28, knock-in reporter) PMID:24194600
- Isca1: (TS28, knock-in reporter) PMID:24194600
- Trmt112: (TS21, RNA in situ) PMID:22685353
- Scamp5: (TS28, knock-in reporter) PMID:24194600
- Ube2e2: (TS28, knock-in reporter) PMID:24194600
- Tox4: (TS28, knock-in reporter) PMID:24194600
- Paqr7: (TS28, knock-in reporter) PMID:24194600
- Wbp1l: (TS28, knock-in reporter) PMID:24194600
- Igsf11: (TS28, knock-in reporter) PMID:24194600
- Atp1a1: (TS21, RNA in situ) PMID:15618518
- Lmo1: (TS21, RNA in situ) PMID:15618518; (TS28, northern) PMID:2052354
- Mrpl51 (mitochondrial ribosomal protein L51): (TS28, knock-in reporter) PMID:24194600
- Ret: (TS21, RNA in situ) PMID:15618518
- Nsd3: (TS28, knock-in reporter) PMID:24194600
- Adipor2: (TS28, knock-in reporter) PMID:24194600
- Mims2: (TS28, knock-in reporter) PMID:24194600
- Ube2j1: (TS28, knock-in reporter) PMID:24194600
- Gga1: (TS28, knock-in reporter) PMID:24194600
- Fmnl3: (TS28, knock-in reporter) PMID:24194600
- Sirt4: (TS28, knock-in reporter) PMID:24194600
- Adamts15: (TS28, knock-in reporter) PMID:24194600
- Marveld2: (TS28, knock-in reporter) PMID:24194600
- Srd5a3: (TS28, knock-in reporter) PMID:24194600
- Bach2: (TS21, RNA in situ) PMID:15618518
- Caskin2 (CASK-interacting protein 2): (TS28, knock-in reporter) PMID:24194600
- Mars2: (TS28, knock-in reporter) PMID:24194600
- Pcx: (TS28, knock-in reporter) PMID:24194600
- Gnpda2: (TS28, knock-in reporter) PMID:24194600
- Cp: (TS28, knock-in reporter) PMID:24194600
- Bbs4: (TS28, knock-in reporter) PMID:24194600
- Higd2a: (TS28, knock-in reporter) PMID:24194600
- Smarcc1: (TS21, RNA in situ) PMID:15618518
- Mllt3: (TS28, knock-in reporter) PMID:24194600
- Pkd1: (TS28, knock-in reporter) PMID:24194600
- Sox18: (TS28, knock-in reporter) PMID:24194600
- Cited4: (TS21, RNA in situ) PMID:15618518
- Thra: (TS21, RNA in situ) PMID:15618518; (TS28, knock-in reporter) PMID:24194600
- Kyat1: (TS28, knock-in reporter) PMID:24194600
- Ankfy1: (TS28, knock-in reporter) PMID:24194600
- Rexo2: (TS28, knock-in reporter) PMID:24194600
- Cnr1: (TS28, knock-in reporter) PMID:24194600
- Dennd2d: (TS28, knock-in reporter) PMID:24194600
- Cntn2: (TS21, immunohistochemistry) PMID:8089271
- Gas6: (TS28, knock-in reporter) PMID:24194600
- Tfeb: (TS28, knock-in reporter) PMID:24194600; (TS21, RNA in situ) PMID:15618518
- Katnb1: (TS28, knock-in reporter) PMID:24194600
- Prpf6: (TS28, knock-in reporter) PMID:24194600
- Lims2: (TS21, RNA in situ) PMID:15618518
- Rgma: (TS26, RNA in situ) PMID:14678836
- Pip4k2c: (TS28, knock-in reporter) PMID:24194600
- Erc1: (TS28, knock-in reporter) PMID:24194600
- Cdhr1: (TS24, RNA in situ) PMID:15226823
- Bcs1l: (TS28, knock-in reporter) PMID:24194600
- Tfap2d: (TS21, RNA in situ) PMID:15618518
- Gabrb1: (TS28, knock-in reporter) PMID:24194600
- Alms1: (TS28, knock-in reporter) PMID:24194600
- Btbd3: (TS28, knock-in reporter) PMID:24194600
- Cfl1: (TS24, RNA in situ) PMID:15649475
- Smurf1: (TS28, knock-in reporter) PMID:24194600
- Hmgb3: (TS21, RNA in situ) PMID:15618518
- Mdp1: (TS28, knock-in reporter) PMID:24194600
- Slc16a3: (TS28, knock-in reporter) PMID:24194600
- Nras: (TS28, knock-in reporter) PMID:24194600
- Aph1c: (TS28, knock-in reporter) PMID:24194600
- Gpx1: (TS28, knock-in reporter) PMID:24194600
- R3hdm1: (TS28, knock-in reporter) PMID:24194600
- Usf1: (TS21, RNA in situ) PMID:15618518
- Casc3: (TS28, knock-in reporter) PMID:24194600
- Lamtor1: (TS28, knock-in reporter) PMID:24194600
- Zfp91: (TS21, RNA in situ) PMID:15618518
- Nampt: (TS28, knock-in reporter) PMID:24194600
- Rtn4r: (TS28, knock-in reporter) PMID:24194600
- Erbb4: (TS26, RNA in situ) PMID:9342050; (TS23, RNA in situ) PMID:9342050
- Odc1: (TS28, knock-in reporter) PMID:24194600
- Mepce: (TS28, knock-in reporter) PMID:24194600
- Kcnj11 (potassium inwardly rectifying channel, subfamily J, member 11): (TS28, knock-in reporter) PMID:24194600
- Vti1a: (TS28, knock-in reporter) PMID:24194600
- Pdgfrb: (TS28, knock-in reporter) PMID:24194600
- Bzw2: (TS28, knock-in reporter) PMID:24194600
- Srprb: (TS28, knock-in reporter) PMID:24194600
- Grin3a: (TS28, knock-in reporter) PMID:24194600
- Pink1: (TS28, knock-in reporter) PMID:24194600
- Sqstm1: (TS21, RNA in situ) PMID:15618518
- Hoxa13: (TS21, RNA in situ) PMID:15618518
- Gpr156: (TS28, knock-in reporter) PMID:24194600
- Pfn4: (TS28, knock-in reporter) PMID:24194600
- Mdk: (TS22, immunohistochemistry) PMID:7867507
- Micos13 (mitochondrial contact site and cristae organizing system subunit 13): (TS28, knock-in reporter) PMID:24194600
- Nos1ap (nitric oxide synthase 1 (neuronal) adaptor protein): (TS28, knock-in reporter) PMID:24194600
- Hspa5: (TS28, knock-in reporter) PMID:24194600
- Spata13: (TS22, RNA in situ) PMID:12799088
- Pole3: (TS21, RNA in situ) PMID:15618518
- Pcdh18: (TS28, knock-in reporter) PMID:24194600
- Fgd5: (TS21, RNA in situ) PMID:15618518
- Eif2b4: (TS28, knock-in reporter) PMID:24194600
- Dnajc16: (TS28, knock-in reporter) PMID:24194600
- Hivep1: (TS21, RNA in situ) PMID:15618518
- Inhbb: (TS28, knock-in reporter) PMID:24194600
- Negr1: (TS28, knock-in reporter) PMID:24194600; (TS21, RNA in situ) PMID:39349721
- Cab39l: (TS28, knock-in reporter) PMID:24194600
- Arfgap2: (TS21, RNA in situ) PMID:15618518
- Jazf1: (TS28, knock-in reporter) PMID:24194600
- Sox21: (TS21, RNA in situ) PMID:15618518
- Dlx2 (distal-less homeobox 2): (TS23, knock-in reporter) PMID:11060228; (TS24, RNA in situ) PMID:1687503
- Podxl2: (TS28, knock-in reporter) PMID:24194600; (TS26, RNA in situ) PMID:15953540
- Ubxn7: (TS28, knock-in reporter) PMID:24194600
- Asb8: (TS28, knock-in reporter) PMID:24194600
- Baz2b: (TS21, RNA in situ) PMID:15618518
- Pold2: (TS28, knock-in reporter) PMID:24194600
- Mtus2: (TS23, RNA in situ) PMID:21267068
- Prkg1: (TS28, knock-in reporter) PMID:24194600
- Mad2l1: (TS21, RNA in situ) PMID:15618518
- Plp1: (TS22, RNA in situ) PMID:9373029
- Brms1: (TS28, knock-in reporter) PMID:24194600
- Twist1: (TS21, RNA in situ) PMID:15618518
- Ntrk2: (TS24, RNA in situ) PMID:2171894
- Syn3: (TS28, knock-in reporter) PMID:24194600
- Vezt: (TS28, knock-in reporter) PMID:24194600
- Pts: (TS28, knock-in reporter) PMID:24194600
- Tmem51: (TS28, knock-in reporter) PMID:24194600
- Phkg2 (phosphorylase kinase, gamma 2 (testis)): (TS28, knock-in reporter) PMID:24194600
- Rnf113a1: (TS21, RNA in situ) PMID:15618518
- Npas1: (TS21, RNA in situ) PMID:15618518
- Elf1: (TS21, RNA in situ) PMID:15618518
- Pmpcb: (TS28, knock-in reporter) PMID:24194600
- Ctdsp1: (TS28, knock-in reporter) PMID:24194600
- Cript: (TS28, knock-in reporter) PMID:24194600
- Itsn2: (TS28, knock-in reporter) PMID:24194600
- Eomes (eomesodermin): (TS22, knock-in reporter) PMID:10716450; (TS28, knock-in reporter) PMID:24194600; 2 more
- Vps26b: (TS21, RNA in situ) PMID:15618518
- Fgfr1: (TS28, northern) PMID:8382556
- Aph1a: (TS28, knock-in reporter) PMID:24194600
- Klhl3 (kelch-like 3): (TS28, knock-in reporter) PMID:24194600
- Ldb1: (TS21, RNA in situ) PMID:15618518
- Meis3: (TS28, knock-in reporter) PMID:24194600; (TS21, RNA in situ) PMID:15618518
- Rnf44: (TS21, RNA in situ) PMID:15618518
- Slc35h1: (TS28, knock-in reporter) PMID:24194600
- Rimklb: (TS28, knock-in reporter) PMID:24194600
- Mrm3: (TS28, knock-in reporter) PMID:24194600
- Cbx2: (TS28, knock-in reporter) PMID:24194600
- Zfp358: (TS21, RNA in situ) PMID:15618518
- Tdrp: (TS28, knock-in reporter) PMID:24194600
- Fam120b: (TS28, knock-in reporter) PMID:24194600
- Mpzl1: (TS28, knock-in reporter) PMID:24194600
- Tead2: (TS23, RNA in situ) PMID:21267068; (TS21, RNA in situ) PMID:15618518
- Runx3: (TS21, RNA in situ) PMID:15618518
- Zfp689: (TS28, knock-in reporter) PMID:24194600
- Atp5po (ATP synthase peripheral stalk subunit OSCP): (TS28, knock-in reporter) PMID:24194600
- Kif3c: (TS28, knock-in reporter) PMID:24194600
- Epb41: (TS28, knock-in reporter) PMID:24194600
- Tubb4a: (TS28, knock-in reporter) PMID:24194600
- Cldn12: (TS28, knock-in reporter) PMID:24194600
- Bacc1: (TS28, knock-in reporter) PMID:24194600
- Fkbpl: (TS28, knock-in reporter) PMID:24194600
- Cdkn1a: (TS28, knock-in reporter) PMID:24194600
- Lasp1: (TS23, RNA in situ) PMID:21267068; (TS21, RNA in situ) PMID:15618518
- Nedd4 (neural precursor cell expressed, developmentally down-regulated 4): (TS28, knock-in reporter) PMID:24194600
- 2210408I21Rik: (TS28, knock-in reporter) PMID:24194600
- Ncald (neurocalcin delta): (TS28, knock-in reporter) PMID:24194600
- Foxg1: (TS21, RNA in situ) PMID:15618518
- Rabl2: (TS28, knock-in reporter) PMID:24194600
- Rnf183: (TS28, knock-in reporter) PMID:24194600
- Mtch2: (TS28, knock-in reporter) PMID:24194600
- Ets2: (TS21, RNA in situ) PMID:15618518
- Zbtb7b: (TS21, RNA in situ) PMID:15618518
- Abca8b (ATP-binding cassette, sub-family A member 8b): (TS28, knock-in reporter) PMID:24194600
- Pde12: (TS28, knock-in reporter) PMID:24194600
- Cdc14a: (TS28, knock-in reporter) PMID:24194600
- Med11: (TS28, knock-in reporter) PMID:24194600
- Col18a1: (TS28, knock-in reporter) PMID:24194600
- Slc1a1: (TS28, knock-in reporter) PMID:24194600
- Phox2a: (TS21, RNA in situ) PMID:15618518
- Rasgrp1 (RAS guanyl releasing protein 1): (TS23, RNA in situ) PMID:21267068
- Wwox: (TS26, immunohistochemistry) PMID:15026124; (TS22, immunohistochemistry) PMID:15026124; 1 more
- Bbs7: (TS28, knock-in reporter) PMID:24194600
- Alpk3: (TS28, knock-in reporter) PMID:24194600
- Sema6a: (TS28, knock-in reporter) PMID:24194600
- Ginm1: (TS28, knock-in reporter) PMID:24194600
- Foxo3: (TS28, knock-in reporter) PMID:24194600
- Snph: (TS28, knock-in reporter) PMID:24194600
- P3h1: (TS28, knock-in reporter) PMID:24194600
- Ebf2: (TS21, RNA in situ) PMID:15618518
- Rnf13 (ring finger protein 13): (TS28, knock-in reporter) PMID:24194600
- Meis1: (TS21, RNA in situ) PMID:15618518
- Mettl16: (TS28, knock-in reporter) PMID:24194600
- Tfap2b: (TS21, RNA in situ) PMID:15618518
- Xlr4c: (TS22, RT-PCR) PMID:15908953
- Ap4e1: (TS28, knock-in reporter) PMID:24194600
- Nkx3-1: (TS27, RNA in situ) PMID:10415359
- Kcnh3: (TS28, knock-in reporter) PMID:24194600
- Lrrc8a: (TS28, knock-in reporter) PMID:24194600
- Stox2: (TS28, knock-in reporter) PMID:24194600
- Trim59: (TS28, knock-in reporter) PMID:24194600
- Enpp5: (TS28, knock-in reporter) PMID:24194600
- Tle3: (TS24, RNA in situ) PMID:8989517
- Phc3: (TS28, knock-in reporter) PMID:24194600
- Cyb5r3: (TS28, knock-in reporter) PMID:24194600
- Rfx1: (TS21, RNA in situ) PMID:15618518
- Tmem256: (TS28, knock-in reporter) PMID:24194600
- Uhrf2: (TS21, RNA in situ) PMID:15618518
- Cdk9: (TS28, knock-in reporter) PMID:24194600
- Tada1: (TS28, knock-in reporter) PMID:24194600
- Cic: (TS21, RNA in situ) PMID:15618518
- Baz1a: (TS21, RNA in situ) PMID:15618518
- Pom121: (TS28, knock-in reporter) PMID:24194600
- Fam13b: (TS28, knock-in reporter) PMID:24194600
- Arl10: (TS28, knock-in reporter) PMID:24194600
- Bmp4: (TS28, knock-in reporter) PMID:24194600
- Nr1d1 (nuclear receptor subfamily 1, group D, member 1): (TS28, knock-in reporter) PMID:24194600; (TS21, RNA in situ) PMID:15618518
- Coro1a: (TS28, knock-in reporter) PMID:24194600
- Bag3: (TS28, knock-in reporter) PMID:24194600
- Nudt5 (nudix hydrolase 5): (TS28, knock-in reporter) PMID:24194600
- Pon2: (TS28, knock-in reporter) PMID:24194600
- Cr1l: (TS28, knock-in reporter) PMID:24194600
- Mlx: (TS28, knock-in reporter) PMID:24194600
- Aard: (TS28, knock-in reporter) PMID:24194600
- Ndrg1: (TS21, RNA in situ) PMID:15618518
- Dnajb3: (TS28, knock-in reporter) PMID:24194600
- Atp6v1b1 (ATPase, H+ transporting, lysosomal V1 subunit B1): (TS23, RNA in situ) PMID:21267068
- Tbc1d1: (TS28, knock-in reporter) PMID:24194600
- Emc8 (ER membrane protein complex subunit 8): (TS28, knock-in reporter) PMID:24194600
- Slc39a7: (TS28, knock-in reporter) PMID:24194600
- Lrrtm3: (TS28, knock-in reporter) PMID:24194600
- Brd2 (bromodomain containing 2): (TS21, RNA in situ) PMID:15618518
- Get1: (TS28, knock-in reporter) PMID:24194600
- Sec63: (TS28, knock-in reporter) PMID:24194600
- Adcy6: (TS28, knock-in reporter) PMID:24194600
- Jup: (TS28, knock-in reporter) PMID:24194600
- Tpcn2: (TS28, knock-in reporter) PMID:24194600
- Chic2 (cysteine-rich hydrophobic domain 2): (TS28, knock-in reporter) PMID:24194600
- Grm3: (TS28, knock-in reporter) PMID:24194600
- Plcb4: (TS28, knock-in reporter) PMID:24194600
- Lrrc14 (leucine rich repeat containing 14): (TS21, RNA in situ) PMID:19720120
- Brd4: (TS21, RNA in situ) PMID:15618518
- Abca3: (TS28, knock-in reporter) PMID:24194600
- Eif5: (TS21, RNA in situ) PMID:15618518
- Six3: (TS21, RNA in situ) PMID:15618518
- Pou5f2: (TS21, RNA in situ) PMID:15618518
- Cep164: (TS28, knock-in reporter) PMID:24194600
- Htr1f: (TS28, knock-in reporter) PMID:24194600
- Yod1: (TS28, knock-in reporter) PMID:24194600
- Phf21b: (TS21, RNA in situ) PMID:15618518
- Hes6: (TS21, RNA in situ) PMID:15618518
- Epha5: (TS21, knock-in reporter) PMID:19326470; (TS28, knock-in reporter) PMID:19326470
- Tmcc1: (TS26, RNA in situ) PMID:15953540
- Aptx (aprataxin): (TS28, knock-in reporter) PMID:24194600
- Pcdh9: (TS28, knock-in reporter) PMID:24194600
- Mpp2: (TS28, knock-in reporter) PMID:24194600
- Mex3b: (TS28, knock-in reporter) PMID:24194600
- Tmco6: (TS28, knock-in reporter) PMID:24194600
- Rfc1: (TS21, RNA in situ) PMID:15618518
- Borcs6: (TS28, knock-in reporter) PMID:24194600
- Grhl1: (TS21, RNA in situ) PMID:15618518
- Erbb3: (TS26, RNA in situ) PMID:9342050
- Hacl1: (TS28, knock-in reporter) PMID:24194600
- Tmod2: (TS28, knock-in reporter) PMID:24194600
- Tm4sf4: (TS28, knock-in reporter) PMID:24194600
- Taf6: (TS28, knock-in reporter) PMID:24194600
- Ncdn: (TS23, knock-in reporter) PMID:14559245; (TS22, knock-in reporter) PMID:14559245
- Nr6a1: (TS21, RNA in situ) PMID:15618518; (TS28, knock-in reporter) PMID:24194600
- Nr2f6: (TS21, RNA in situ) PMID:15618518
- Rab13: (TS23, RNA in situ) PMID:21267068
- Ylpm1: (TS28, knock-in reporter) PMID:24194600
- Tex2: (TS28, knock-in reporter) PMID:24194600
- Slc50a1: (TS28, knock-in reporter) PMID:24194600
- Nes: (TS28, knock-in reporter) PMID:24194600
- Rnmt: (TS28, knock-in reporter) PMID:24194600
- Mogs: (TS28, knock-in reporter) PMID:24194600
- Pou3f2: (TS21, RNA in situ) PMID:15618518
- Rexo4: (TS28, knock-in reporter) PMID:24194600
- Zbed4: (TS28, knock-in reporter) PMID:24194600
- Mrpl58: (TS28, knock-in reporter) PMID:24194600
- Fgf9: (TS28, knock-in reporter) PMID:24194600
- Cxxc1: (TS21, RNA in situ) PMID:15618518
- Ubd: (TS28, knock-in reporter) PMID:24194600
- Rab23: (TS28, knock-in reporter) PMID:24194600
- Tcf12: (TS21, RNA in situ) PMID:15618518
- Hoxb3: (TS21, RNA in situ) PMID:15618518
- Slitrk1: (TS28, knock-in reporter) PMID:24194600
- Sort1 (sortilin 1): (TS28, knock-in reporter) PMID:24194600
- H3f3b: (TS28, knock-in reporter) PMID:24194600
- Pigh: (TS28, knock-in reporter) PMID:24194600
- Apbb2: (TS28, knock-in reporter) PMID:24194600
- Elf5: (TS21, RNA in situ) PMID:15618518
- Cfap69: (TS28, knock-in reporter) PMID:24194600
- Cdh10 (cadherin 10): (TS28, knock-in reporter) PMID:24194600
- Pskh1 (protein serine kinase H1): (TS28, knock-in reporter) PMID:24194600
- Rlf: (TS21, RNA in situ) PMID:15618518
- Cep126: (TS28, knock-in reporter) PMID:24194600
- Cep83: (TS28, knock-in reporter) PMID:24194600
- Gpr63: (TS28, knock-in reporter) PMID:24194600
- Tead1: (TS21, RNA in situ) PMID:15618518
- Tmem14a: (TS28, knock-in reporter) PMID:24194600
- Fbxl22: (TS28, knock-in reporter) PMID:24194600
- Psmd5: (TS28, knock-in reporter) PMID:24194600
- Ntmt2: (TS21, RNA in situ) PMID:39349721
- Lcor: (TS21, RNA in situ) PMID:15618518
- Setd6: (TS28, knock-in reporter) PMID:24194600
- Usf2: (TS21, RNA in situ) PMID:15618518
- Dmbx1: (TS21, RNA in situ) PMID:15618518
- Hirip3: (TS28, knock-in reporter) PMID:24194600
- Rab3ip: (TS28, knock-in reporter) PMID:24194600
- Bcl7b: (TS28, knock-in reporter) PMID:24194600
- Ccdc28a: (TS28, knock-in reporter) PMID:24194600
- Nr2c2: (TS28, knock-in reporter) PMID:24194600; (TS21, RNA in situ) PMID:15618518
- Slc13a3: (TS28, knock-in reporter) PMID:24194600
- Rorc: (TS21, RNA in situ) PMID:15618518
- Gpr22: (TS28, knock-in reporter) PMID:24194600
- Fitm2: (TS28, knock-in reporter) PMID:24194600
- Nfe2l2: (TS21, RNA in situ) PMID:15618518
- Satb1: (TS28, knock-in reporter) PMID:24194600
- Htr1a: (TS28, knock-in reporter) PMID:24194600
- Tmub2: (TS28, knock-in reporter) PMID:24194600
- Patz1: (TS28, knock-in reporter) PMID:24194600; (TS21, RNA in situ) PMID:15618518
- Zmat2: (TS21, RNA in situ) PMID:15618518
- Ncoa5: (TS28, knock-in reporter) PMID:24194600
- Mrps25: (TS28, knock-in reporter) PMID:24194600
- Tcaim: (TS28, knock-in reporter) PMID:24194600
- Ckap4: (TS28, knock-in reporter) PMID:24194600
- Eed: (TS21, RNA in situ) PMID:15618518
- Fth1: (TS28, knock-in reporter) PMID:24194600
- Scg2: (TS28, knock-in reporter) PMID:24194600
- Sfxn5: (TS28, knock-in reporter) PMID:24194600
- Pax6: (TS24, RNA in situ) PMID:1687460; (TS23, RNA in situ) PMID:1687460; 3 more
- Itgb8 (integrin beta 8): (TS28, knock-in reporter) PMID:24194600
- Pax1: (TS21, RNA in situ) PMID:15618518
- Ncoa1: (TS28, knock-in reporter) PMID:24194600; (TS21, RNA in situ) PMID:15618518
- Timm22: (TS28, knock-in reporter) PMID:24194600
- Mrpl47: (TS28, knock-in reporter) PMID:24194600
- Mrgpre: (TS28, knock-in reporter) PMID:24194600
- Actr3b: (TS23, RNA in situ) PMID:21267068
- Prr15l: (TS28, knock-in reporter) PMID:24194600
- Sema4g: (TS22, RNA in situ) PMID:10495281
- Rara: (TS21, RNA in situ) PMID:15618518
- Fbxo11: (TS28, knock-in reporter) PMID:24194600
- Tprn: (TS28, knock-in reporter) PMID:24194600
- Zbtb7a: (TS21, RNA in situ) PMID:15618518
- Ric8a: (TS28, knock-in reporter) PMID:24194600
- Dmap1: (TS28, knock-in reporter) PMID:24194600
- Gpr20: (TS28, knock-in reporter) PMID:24194600
- Nkx1-2: (TS21, RNA in situ) PMID:15618518
- Mboat7 (membrane bound O-acyltransferase domain containing 7): (TS28, knock-in reporter) PMID:24194600
- Dcps: (TS28, knock-in reporter) PMID:24194600
- Neurod6: (TS21, RNA in situ) PMID:15618518
- Aldoc: (TS28, knock-in reporter) PMID:24194600
- Evx1 (even-skipped homeobox 1): (TS21, RNA in situ) PMID:15618518
- Gata2: (TS21, RNA in situ) PMID:15618518
- Rgcc: (TS28, knock-in reporter) PMID:24194600
- Ppp2cb: (TS28, knock-in reporter) PMID:24194600
- Spata2: (TS28, knock-in reporter) PMID:24194600
- 1700012B09Rik: (TS28, knock-in reporter) PMID:24194600
- Atp2a2: (TS28, knock-in reporter) PMID:24194600
- Ccr6 (C-C motif chemokine receptor 6): (TS28, knock-in reporter) PMID:24194600
- Plekha8: (TS28, knock-in reporter) PMID:24194600
- Esr1: (TS21, RNA in situ) PMID:15618518
- Gpnmb: (TS28, knock-in reporter) PMID:24194600
- Rbp1: (TS23, RNA in situ) PMID:21267068
- Vax1: (TS21, RNA in situ) PMID:15618518; (TS28, knock-in reporter) PMID:24194600
- Orai1: (TS28, knock-in reporter) PMID:24194600
- Chd4: (TS28, knock-in reporter) PMID:24194600; (TS21, RNA in situ) PMID:15618518
- Pcp4l1: (TS28, knock-in reporter) PMID:24194600
- Camk1: (TS28, knock-in reporter) PMID:24194600
- Alg2: (TS28, knock-in reporter) PMID:24194600
- Baz2a: (TS21, RNA in situ) PMID:15618518
- Supt5: (TS21, RNA in situ) PMID:15618518
- Rp9: (TS28, knock-in reporter) PMID:24194600
- Adam10: (TS28, RNA in situ) PMID:11032903
- Snx15: (TS28, knock-in reporter) PMID:24194600
- Arih2: (TS28, knock-in reporter) PMID:24194600
- Gprin1: (TS25, RNA in situ) PMID:18729205; (TS21, RNA in situ) PMID:18729205
- Pax7: (TS21, RNA in situ) PMID:15618518
- Primpol: (TS28, knock-in reporter) PMID:24194600
- Etv3: (TS21, RNA in situ) PMID:15618518
- Atrx: (TS25, RNA in situ) PMID:7874112
- Cers5: (TS28, knock-in reporter) PMID:24194600
- Slc25a25: (TS28, knock-in reporter) PMID:24194600
- Slc35d1: (TS28, knock-in reporter) PMID:24194600
- Ahctf1: (TS21, RNA in situ) PMID:15618518
- Taar6: (TS28, knock-in reporter) PMID:24194600
- Timm10b: (TS28, knock-in reporter) PMID:24194600
- Stx18: (TS28, knock-in reporter) PMID:24194600
- Pygo2: (TS28, knock-in reporter) PMID:24194600
- Spp1: (TS28, knock-in reporter) PMID:24194600
- Adam26a: (TS28, knock-in reporter) PMID:24194600
- Rab24: (TS28, knock-in reporter) PMID:24194600
- Ilk: (TS28, knock-in reporter) PMID:24194600
- Hsf1: (TS28, knock-in reporter) PMID:24194600
- Tbx2 (T-box 2): (TS21, RNA in situ) PMID:15618518
- Ptn: (TS22, immunohistochemistry) PMID:7867507
- Klf9: (TS28, knock-in reporter) PMID:24194600
- Zfp420: (TS28, knock-in reporter) PMID:24194600
- Pccb: (TS28, knock-in reporter) PMID:24194600
- Nmb: (TS28, knock-in reporter) PMID:24194600
- Ska2: (TS28, knock-in reporter) PMID:24194600
- Mta2: (TS21, RNA in situ) PMID:15618518
- Akap11: (TS28, knock-in reporter) PMID:24194600
- Acat2: (TS28, knock-in reporter) PMID:24194600
- Rab4a: (TS28, knock-in reporter) PMID:24194600
- Afg2a: (TS28, knock-in reporter) PMID:24194600
- Mylip: (TS28, knock-in reporter) PMID:24194600
- Mrpl18: (TS28, knock-in reporter) PMID:24194600
- Smarcb1: (TS21, RNA in situ) PMID:15618518
- Ebf3: (TS21, RNA in situ) PMID:15618518
- Abhd8: (TS28, knock-in reporter) PMID:24194600
- Antkmt: (TS28, knock-in reporter) PMID:24194600
- Parp8: (TS28, knock-in reporter) PMID:24194600
- Hsf2: (TS28, knock-in reporter) PMID:24194600
- Plxnb2: (TS22, RNA in situ) PMID:15661641
- Thbd: (TS28, knock-in reporter) PMID:24194600
- Ckb: (TS28, knock-in reporter) PMID:24194600
- Samd9l: (TS28, knock-in reporter) PMID:24194600
- Amigo1: (TS28, knock-in reporter) PMID:24194600
- Spin1: (TS28, knock-in reporter) PMID:24194600
- Dcx: (TS22, RNA in situ) PMID:10399932; (TS24, RNA in situ) PMID:10399932; 1 more
- Jam3: (TS28, knock-in reporter) PMID:24194600
- Kcnn1: (TS28, knock-in reporter) PMID:24194600
- Lum: (TS28, knock-in reporter) PMID:24194600
- Ypel1: (TS28, knock-in reporter) PMID:24194600
- Grcc10: (TS28, knock-in reporter) PMID:24194600
- Zfp871 (zinc finger protein 871): (TS28, knock-in reporter) PMID:24194600
- C8b: (TS28, knock-in reporter) PMID:24194600
- Ank (progressive ankylosis): (TS23, RNA in situ) PMID:12056852
- Strn3: (TS28, knock-in reporter) PMID:24194600
- Trpc6: (TS28, knock-in reporter) PMID:24194600
- Commd9: (TS28, knock-in reporter) PMID:24194600
- Stk32c: (TS28, knock-in reporter) PMID:24194600
- Glrx3: (TS28, knock-in reporter) PMID:24194600
- Stambp: (TS28, knock-in reporter) PMID:24194600
- Zfp580: (TS28, knock-in reporter) PMID:24194600
- Mmp16: (TS28, knock-in reporter) PMID:24194600
- Adissp: (TS28, knock-in reporter) PMID:24194600
- Mlxip: (TS21, RNA in situ) PMID:15618518
- Sin3b (transcriptional regulator, SIN3B (yeast)): (TS21, RNA in situ) PMID:15618518
- Vopp1: (TS28, knock-in reporter) PMID:24194600
- Pdk1: (TS28, knock-in reporter) PMID:24194600
- Ppp1r35: (TS28, knock-in reporter) PMID:24194600
- Timp3: (TS28, knock-in reporter) PMID:24194600
- Lpar1: (TS28, knock-in reporter) PMID:24194600
- Nr1h2: (TS21, RNA in situ) PMID:15618518
- 1700088E04Rik: (TS28, knock-in reporter) PMID:24194600
- Cmpk2: (TS28, knock-in reporter) PMID:24194600
- Tub: (TS21, RNA in situ) PMID:9700199
- Sertad4b: (TS28, knock-in reporter) PMID:24194600
- Trib2: (TS28, knock-in reporter) PMID:24194600
- Hpcal4: (TS28, knock-in reporter) PMID:24194600
- Cdc42: (TS28, knock-in reporter) PMID:24194600
- Lypd1: (TS23, RNA in situ) PMID:21267068
- Tnks2 (tankyrase, TRF1-interacting ankyrin-related ADP-ribose polymerase 2): (TS28, knock-in reporter) PMID:24194600
- Ctdspl2: (TS28, knock-in reporter) PMID:24194600
- Nrbp2: (TS28, knock-in reporter) PMID:24194600
- Abcg2: (TS28, knock-in reporter) PMID:24194600
- Sp5: (TS28, knock-in reporter) PMID:24194600
- Frmd4b: (TS28, knock-in reporter) PMID:24194600
- Sertad2 (SERTA domain containing 2): (TS21, RNA in situ) PMID:15618518
- Nfatc4: (TS21, RNA in situ) PMID:15618518

Structure: olfactory lobe
Identifier: EMAPA:17778
Parent terms: part of telencephalon
Child terms with annotated genes: olfactory cortex (2095); main olfactory bulb (3780); accessory olfactory bulb (58); accessory olfactory bulb anlage (16)
